Gene set: PMC2639448 F1
Species: Homo sapiens
Database: Enrichr library PFOCR Pathways 2023
Study: PMC2639448
Set type: genes read from a pathway figure of a published paper
Resource: https://pfocr.wikipathways.org/

Genes (9):
- SMAD3 (SMAD family member 3)
- SMAD2 (SMAD family member 2)
- PTGS2 (prostaglandin-endoperoxide synthase 2)
- SMAD5 (SMAD family member 5)
- SMAD1 (SMAD family member 1)
- BMP15 (bone morphogenetic protein 15)
- GDF9 (growth differentiation factor 9)
- HAS2 (hyaluronan synthase 2)
- GREM1 (gremlin 1, DAN family BMP antagonist)
